# metallopeptidase activity (GO:0008237)

Organism: Caenorhabditis elegans
Source: WormEnrichr library GO Molecular Function 2018
Set type: genes annotated to a Gene Ontology molecular function

Genes (23):
- zmp-2 (Matrix metalloproteinase-B)
- nas-37 (Zinc metalloproteinase nas-37)
- fce-2 (CAAX prenyl protease 2)
- eelo-2 (Peptidase M3A/M3B catalytic domain-containing protein)
- unc-71 (Disintegrin and metalloproteinase domain-containing protein unc-71)
- Y67H2A.7 (Peptidase M3A/M3B catalytic domain-containing protein)
- mppb-1 (Mitochondrial-processing peptidase subunit beta)
- fce-1 (CAAX prenyl protease 1 homolog)
- F37A4.5 (Mov34/MPN/PAD-1 family protein)
- eif-3.H (Eukaryotic translation initiation factor 3 subunit H)
- gon-1 (A disintegrin and metalloproteinase with thrombospondin motifs gon-1;Peptidase M12B domain-containing protein)
- Y56A3A.2 (Membrane-bound transcription factor site-2 protease)
- mig-17 (Metalloprotease mig-17)
- sup-17 (Disintegrin and metalloproteinase domain-containing protein 10 homolog)
- zmp-1 (Matrix metalloproteinase-A)
- mppa-1 (Mitochondrial-processing peptidase subunit alpha)
- nas-39 (Zinc metalloproteinase nas-39)
- spg-7 (AFG3-like protein spg-7)
- rpn-11 (26S proteasome non-ATPase regulatory subunit 14)
- csn-5 (COP9 signalosome complex subunit 5)
- zmp-3 (Matrix metalloproteinase-C)
- nep-2 (Neprilysin-2)
- ucr-1 (Cytochrome b-c1 complex subunit 1, mitochondrial;Peptidase M16 C-terminal domain-containing protein)
